Vorinostat
Homo sapiens, DSigDB

Evidence: approved drug, PubChem bioassay activity

Targets (28):
- ESR1 (estrogen receptor 1): Potency 4.2163 uM; ER Potency (uM) 4.38128 uM; ER Potency (uM) 5.73149 uM; Potency 5.9557 uM
- HDAC5 (histone deacetylase 5): IC50 0.01 uM; IC50 0.05 uM; IC50 0.1 uM; IC50 0.1073 uM
- HDAC4 (histone deacetylase 4): IC50 0.01 uM; IC50 0.04 uM; IC50 0.05 uM; IC50 0.1 uM
- GMNN (geminin DNA replication inhibitor): Potency 3.3498 uM; Potency 3.6626 uM; Potency 14.9631 uM
- HDAC2 (histone deacetylase 2): Ki 0.0016 uM; IC50 0.0017 uM; Ki 0.007 uM; IC50 0.01 uM
- PAX8 (paired box 8): AC50_uM 4.58 uM
- MDM2 (MDM2 proto-oncogene)
- MDM4 (MDM4 regulator of p53)
- ATAD5 (ATPase family AAA domain containing 5): Potency 1.6785 uM; ATAD5 Potency (uM) 1.81246 uM; Potency 2.1132 uM; ATAD5 Potency (uM) 2.37101 uM
- TP53 (tumor protein p53): Potency 0.6682 uM; Ratio Potency (uM) 0.707838 uM; Potency 0.7498 uM; Ratio Potency (uM) 0.891116 uM
- NFE2L2 (NFE2 like bZIP transcription factor 2): Potency 2.3109 uM; Potency 4.4668 uM
- NR3C1 (nuclear receptor subfamily 3 group C member 1): Potency 0.8485 uM; Potency 0.9521 uM
- HDAC9 (histone deacetylase 9): IC50 0.01 uM; IC50 0.02 uM; IC50 0.05 uM; IC50 0.1 uM
- HDAC6 (histone deacetylase 6): Ki 0.0016 uM; IC50 0.002 uM; IC50 0.005 uM; IC50 0.01 uM
- HDAC3 (histone deacetylase 3): IC50 0.003 uM; IC50 0.004 uM; Ki 0.005 uM; IC50 0.01 uM
- HDAC11 (histone deacetylase 11): IC50 0.01 uM; Ki 0.013 uM; IC50 0.05 uM; IC50 0.09 uM
- TDP1 (tyrosyl-DNA phosphodiesterase 1): Potency 0.4217 uM; Potency 0.5957 uM
- ACE (angiotensin I converting enzyme)
- HDAC7 (histone deacetylase 7): IC50 0.01 uM; IC50 0.05 uM; IC50 0.1 uM; IC50 0.1024 uM
- HDAC1 (histone deacetylase 1): Ki 0.0013 uM; IC50 0.004 uM; IC50 0.005 uM; Ki 0.008 uM
- CYP3A4 (cytochrome P450 family 3 subfamily A member 4): IC50 12.0 uM
- CFTR (CF transmembrane conductance regulator): AC50_uM 0.933 uM
- NCOR1 (nuclear receptor corepressor 1): Ki 0.012 uM
- HDAC10 (histone deacetylase 10): IC50 0.01 uM; IC50 0.05 uM; IC50 0.058 uM; IC50 0.07 uM
- NCOR2 (nuclear receptor corepressor 2): IC50 0.0188 uM; IC50 0.027 uM; IC50 0.041 uM; IC50 0.35 uM
- HDAC8 (histone deacetylase 8): IC50 0.01 uM; IC50 0.045 uM; IC50 0.05 uM; IC50 0.1 uM
- NR0B1 (nuclear receptor subfamily 0 group B member 1): IC50 0.74717 uM
- MITF (melanocyte inducing transcription factor)
